GO term: L-methionine (R)-S-oxide reductase activity
Species: Homo sapiens
Database: Gene Ontology annotations
Description: Catalysis of the reaction: [thioredoxin]-disulfide + L-methionine + H2O = L-methionine (R)-S-oxide + [thioredoxin]-dithiol.
Identifier: GO:0033745
Parent terms: is a oxidoreductase activity, acting on a sulfur group of donors, disulfide as acceptor
Aspect: molecular function
Evidence codes: IEA electronic annotation; ISS sequence or structural similarity

Genes annotated directly (3):
- MSRB1 (methionine sulfoxide reductase B1): enables, IEA; ISS
- MSRB2 (methionine sulfoxide reductase B2): enables, IEA
- MSRB3 (methionine sulfoxide reductase B3): enables, IEA
